# muscular dystrophy

Organism: Drosophila melanogaster
Source: Alliance of Genome Resources disease annotations
Evidence codes: IEA electronic annotation

A myopathy is characterized by progressive skeletal muscle weakness degeneration.

Associated genes (24):
- Flad1 (Flavin adenine dinucleotide synthetase 1): implicated via orthology, IEA based on FLAD1 (Hsa)
- tw (twisted): implicated via orthology, IEA based on POMT2 (Hsa)
- sls (sallimus): implicated via orthology, IEA based on MYOT (Hsa)
- CalpB (Calpain-B): implicated via orthology, IEA based on CAPN3 (Hsa)
- CalpA (Calpain-A): implicated via orthology, IEA based on CAPN3 (Hsa)
- mfr (misfire): implicated via orthology, IEA based on DYSF (Hsa), dysf (Dre)
- tn (thin): implicated, CEA (P{GD8908}unspecified) PMID:23071324; CEA (Df(2R)Exel6068|tn<1>) PMID:23071324; CEA (Df(2R)Exel6068|tn<ΔA>) PMID:23071324; 4 more
- baf (barrier to autointegration factor): implicated via orthology, IEA based on baf-1 (Cel)
- Scgalpha (Sarcoglycan alpha): implicated via orthology, IEA based on SGCA (Hsa)
- Flad2 (Flavin adenine dinucleotide synthetase 2): implicated via orthology, IEA based on FLAD1 (Hsa)
- LamC (Lamin C): implicated, CEA (P{UAS-LamC.V528P}unspecified) PMID:25996830; CEA (P{UAS-LamC.G489V}unspecified) PMID:36120560; CEA (P{UAS-LamC.N496I}unspecified) PMID:25996830; 4 more | implicated via orthology, IEA based on lmn-1 (Cel)
- wb (wing blister): implicated via orthology, IEA based on LAMA2 (Hsa); IEA based on lam-3 (Cel), lama2 (Dre)
- Dg (Dystroglycan): implicated, CEA (Dg<O86>) PMID:33620318; CEA (Dg<O86>) PMID:21943192; CEA (Dg<323>) PMID:21256839; 10 more
- Scgdelta (Sarcoglycan delta): implicated, CEA (Scgδ<840>) PMID:27669143; CEA (Scgδ<840>) PMID:21138941; CEA (Scgδ<840>) PMID:26457733; 1 more | implicated via orthology, IEA based on SGCD (Hsa)
- CG15651 (uncharacterized protein): implicated via orthology, IEA based on FKRP (Hsa), Fkrp (Mmu), fkrp (Dre)
- Msp300 (Muscle-specific protein 300 kDa): implicated via orthology, IEA based on SYNE1 (Hsa)
- Syn1 (Syntrophin-like 1): implicated, CEA (Df(3L)BSC450|Syn1<Δ5-2>) PMID:36594281; CEA (Syn1<Δ5-2>) PMID:36594281
- Lam (Lamin): implicated via orthology, IEA based on lmn-1 (Cel)
- Mhc (Myosin heavy chain): marker via orthology, IEA based on MYH8 (Hsa)
- Scgbeta (Sarcoglycan beta): implicated via orthology, IEA based on SGCB (Hsa)
- Dys (Dystrophin): implicated, CEA (P{TRiP.JF01118}unspecified) PMID:38812789; CEA (P{UAS-Dys.RNAi.RB}unspecified) PMID:17215867; CEA (P{UAS-Dys.RNAi.C}unspecified) PMID:17215867; 10 more | implicated via orthology, IEA based on Dmd (Rno)
- CG2201 (uncharacterized protein): implicated via orthology, IEA based on CHKB (Hsa)
- rt (rotated abdomen): implicated via orthology, IEA based on POMT1 (Hsa)
- Arp53D (Actin-related protein 53D): implicated via orthology, IEA based on ACTA1 (Hsa)

Further genes annotated to more specific terms (85):
- para (paralytic)
- ref(2)P (refractory to sigma P)
- sima (similar)
- mew (multiple edematous wings)
- Pabp2 (Pabp2)
- CNBP (CCHC-type zinc finger nucleic acid binding protein)
- CG9784 (uncharacterized protein)
- gry (gryzun)
- klar (klarsicht)
- Dhc64C (Dynein heavy chain 64C)
- Rbfox1 (RNA-binding Fox protein 1)
- Ptx1 (Ptx1)
- Rbp6 (RNA-binding protein 6)
- Rpt6R (Regulatory particle triple-A ATPase 6-related)
- Dyb (Dystrobrevin)
- rumi (rumi)
- Six4 (Six4)
- Tmem43 (Transmembrane protein 43)
- hook (hook)
- Pfk (Phosphofructokinase)
- TER94 (Transitional endoplasmic reticulum 94)
- TORIP (Torsin interacting protein)
- msi (musashi)
- MAN1 (MAN1)
- bru1 (bruno 1)
- CG15483 (uncharacterized protein)
- STUB1 (STIP1 homology and U-box containing protein 1)
- ste24c (ste24c prenyl protease type I)
- Trxr1 (Thioredoxin reductase 1)
- ste24a (prenyl protease type I)
- stck (steamer duck)
- CG11710 (uncharacterized protein)
- sesB (stress-sensitive B)
- CG7573 (uncharacterized protein)
- Hrb98DE (Heterogeneous nuclear ribonucleoprotein at 98DE)
- DCX-EMAP (Doublecortin-domain-containing echinoderm-microtubule-associated protein)
- CG6938 (uncharacterized protein)
- Nos (Nitric oxide synthase)
- kug (kugelei)
- Hmgcr (HMG Coenzyme A reductase)
- Hr96 (Hormone receptor-like in 96)
- ste24b (ste24b prenyl protease type I)
- CG31139 (uncharacterized protein)
- Gmppb (GDP-mannose pyrophosphorylase B)
- Rpt6 (Regulatory particle triple-A ATPase 6)
- iPLA2-VIA (calcium-independent phospholipase A2 VIA)
- slo (slowpoke)
- mrj (mrj)
- CG2887 (uncharacterized protein)
- Tnpo-SR (Transportin-Serine/Arginine rich)
- CG5001 (uncharacterized protein)
- CG31115 (uncharacterized protein)
- ClC-a (Chloride channel-a)
- mbl (muscleblind)
- Snup (Snurportin)
- Trxr2 (Thioredoxin reductase 2)
- Dpm3 (Dolichyl-phosphate mannosyltransferase subunit 3)
- Hrb87F (Heterogeneous nuclear ribonucleoprotein at 87F)
- Ant2 (Adenine nucleotide translocase 2)
- cher (cheerio)
- Zasp52 (Z band alternatively spliced PDZ-motif protein 52)
- bru2 (bruno 2)
- DnaJ-1 (DnaJ-like-1)
- alpha-Catr (alpha-catenin related)
- Membrin (membrin)
- bru3 (bruno 3)
- Rilpl (Rab interacting lysosomal protein like)
- mst (misato)
- kermit (kermit)
- GlyT (Glycine transporter)
- Bet1 (Blocked early in transport 1)
- Syn2 (Syntrophin-like 2)
- Ca-alpha1D (Ca[2+]-channel protein alpha[[1]] subunit D)
- sqd (squid)
- Timp (Tissue inhibitor of metalloproteases)
- nau (nautilus)
- CG6805 (uncharacterized protein)
- bt (bent)
- FRG1 (FSHD region gene 1)
- AnxB11 (Annexin B11)
- CG3253 (uncharacterized protein)
- Mtap (Methylthioadenosine phosphorylase)
- bves (bves)
- Ser (Serrate)
- CG42673 (uncharacterized protein)

Identifier: DOID:9884
Synonyms: muscular dystrophies; myodystrophica; myodystrophies; myodystrophy
Parent terms: is a myopathy
Child terms with annotated genes: congenital muscular dystrophy (18); oculopharyngodistal myopathy (2); oculopharyngeal muscular dystrophy (1); distal myopathy (11); glycogen storage disease VII (2); Duchenne muscular dystrophy (19); limb-girdle muscular dystrophy (50); Emery-Dreifuss muscular dystrophy (12); facioscapulohumeral muscular dystrophy (4); myotonic disease (14); Becker muscular dystrophy (1)
